# LUMBAR SPINE BONE MINERAL DENSITY (TRABECULAR)

Organism: Homo sapiens
Source: Enrichr library GWAS Catalog 2025
Set type: genes mapped to variants associated with a trait
Resource: https://www.ebi.ac.uk/gwas

Genes (16):
PTHLH, GREM2, ZBTB40, WNT4, SPTBN1, CCDC91, CCDC170, AXIN1, TNFSF11, CACNA1C, ATP2B1, AKAP11, SLC1A3, FMN2, TNFRSF11B, RANBP3L
